Fanconi renotubular syndrome 4
Danio rerio, Alliance of Genome Resources disease annotations

A Fanconi syndrome that has material basis in heterozygous mutation in the HNF4A gene on chromosome 20q13.

Identifier: DOID:0080760
Synonyms: Fanconi Renotubular Syndrome 4 with Maturity-Onset Diabetes of the Young; FRTS4; FRTS4 with MOD; FRTS4 with MODY
Parent terms: is a maturity-onset diabetes of the young; is a autosomal dominant disease; is a Fanconi syndrome
Evidence codes: IEA electronic annotation

Associated genes (1):
- hnf4a (hepatocyte nuclear factor 4, alpha): implicated via orthology, IEA based on HNF4A (Hsa)
